# PMC2082051__F5

Organism: Homo sapiens
Source: Harmonizome dataset PFOCR Pathway Figure Associations 2023
Set type: pathway

Networks of pathways unique in the HIV-1 regulated mPBMCs (Pathway Figure Optical Character Recognition, )

Genes (14):
- BRAF (B-Raf proto-oncogene, serine/threonine kinase)
- CD244 (CD244 molecule)
- CTLA4 (cytotoxic T-lymphocyte associated protein 4)
- DUSP6 (dual specificity phosphatase 6)
- HLA-DMA (major histocompatibility complex, class II, DM alpha)
- HLA-DMB (major histocompatibility complex, class II, DM beta)
- HLA-DRA (major histocompatibility complex, class II, DR alpha)
- HLA-DRB1 (major histocompatibility complex, class II, DR beta 1)
- KLRC2 (killer cell lectin like receptor C2)
- MAPK3 (mitogen-activated protein kinase 3)
- PTPN6 (protein tyrosine phosphatase non-receptor type 6)
- RPS6KA1 (ribosomal protein S6 kinase A1)
- TYROBP (transmembrane immune signaling adaptor TYROBP)
- ZAP70 (zeta chain of T cell receptor associated protein kinase 70)

Study: PMC2082051
Link: https://pfocr.wikipathways.org/figures/PMC2082051__F5.html
